# FAM47E-STBD1

Organism: Homo sapiens
Source: miEAA, miRTarBase mature

microRNAs (12):
hsa-miR-190a-3p, hsa-miR-329-3p, hsa-miR-362-3p, hsa-miR-3941, hsa-miR-448, hsa-miR-4789-3p, hsa-miR-4789-5p, hsa-miR-5011-5p, hsa-miR-574-5p, hsa-miR-603, hsa-miR-6867-5p, hsa-miR-8485
